TG(22:5(4Z,7Z,10Z,13Z,16Z)/22:4(7Z,10Z,13Z,16Z)/18:3(9Z,12Z,15Z))
Homo sapiens, Harmonizome dataset HMDB Metabolites of Enzymes

Link: http://www.hmdb.ca/metabolites/HMDB55078
Set type: metabolite
Association: protein-metabolite associations by manual literature curation
Measurement: association by literature curation

Genes (34):
SLC27A1 DGAT1 PNLIPRP1 CES1 APOE MOGAT2 CPT1B PNLIPRP2 LIPA APOB APOA1 PLB1 CEL PNPLA3 LIPG CPT1A MTTP P4HB CD36 APOA5 PNLIP PNPLA4 LPL APOA4 MOGAT1
DGAT2 LIPE APOC3 MGLL CETP LIPF LIPC MOGAT3 CPT2
